# regulation of circadian sleep/wake cycle (GO:0042749)

Organism: Drosophila melanogaster
Source: FlyEnrichr library GO Biological Process 2018
Set type: genes annotated to a Gene Ontology biological process

Genes (18):
Sh, 5-HT1A, Cul3, Pdf, Clk, inc, Pdfr, CrebB, Pka-C1, qvr, cry, per, tim, Gabat, cyc, Rdl, Hsp83, Trhn
